# Schistosoma hematobium infection

Organism: Homo sapiens
Source: DisGeNET, all sources
Class: Disease or Syndrome

Score below 0.1, mostly text-mined (13):
- IL13 (interleukin 13)
- HLA-DPA1 (major histocompatibility complex, class II, DP alpha 1)
- HLA-DPB1 (major histocompatibility complex, class II, DP beta 1)
- IGHG3 (immunoglobulin heavy constant gamma 3 (G3m marker))
- IL6 (interleukin 6)
- IL15 (interleukin 15)
- POU5F1 (POU class 5 homeobox 1)
- SLC22A3 (solute carrier family 22 member 3)
- STAT6 (signal transducer and activator of transcription 6)
- TLR2 (toll like receptor 2)
- SOCS3 (suppressor of cytokine signaling 3)
- POU5F1P3 (POU class 5 homeobox 1 pseudogene 3)
- POU5F1P4 (POU class 5 homeobox 1 pseudogene 4)

UMLS: C0276926
